Organism: Mus musculus
Source: miEAA, Cellular miRNAome Highly expressed mature

microRNAs (10):
mmu-let-7c-5p mmu-let-7f-5p mmu-miR-100-5p mmu-miR-10b-5p mmu-miR-143-3p mmu-miR-21a-5p mmu-miR-22-3p mmu-miR-26a-5p mmu-miR-27a-3p mmu-miR-30a-5p

microRNA set: Highly expressed in Mesenchymal stem cell derived amnion
